Cholangiocarcinoma
Homo sapiens, DisGeNET, curated associations

UMLS: C0206698
Class: Neoplastic Process

Associated genes (26):
- IDH1 (isocitrate dehydrogenase (NADP(+)) 1): score 0.60; CGI, CTD; 1 papers
- TP53 (tumor protein p53): score 0.60; CTD; 1 papers
- IDH2 (isocitrate dehydrogenase (NADP(+)) 2): score 0.56; CGI, CTD; 1 papers
- RNF43 (ring finger protein 43): score 0.50; CGI, CTD; 1 papers
- EGFR (epidermal growth factor receptor): score 0.40; CTD; 1 papers
- ERBB2 (erb-b2 receptor tyrosine kinase 2): score 0.40; CTD; 1 papers
- FGFR2 (fibroblast growth factor receptor 2): score 0.40; CTD; 1 papers
- IL6 (interleukin 6): score 0.40; CTD; 1 papers
- KRAS (KRas proto-oncogene, GTPase): score 0.40; CTD; 2 papers
- PTGS2 (prostaglandin-endoperoxide synthase 2): score 0.40; CTD; 1 papers
- BRAF (B-Raf proto-oncogene, serine/threonine kinase): score 0.39; CGI; 0 papers
- PTEN (phosphatase and tensin homolog): score 0.36; CTD; 1 papers
- BAP1 (BRCA1 associated deubiquitinase 1): score 0.35; CTD; 2 papers
- SMAD4 (SMAD family member 4): score 0.32; CTD; 1 papers
- PRKACB (protein kinase cAMP-activated catalytic subunit beta): score 0.32; CTD; 1 papers
- MSLN (mesothelin): score 0.32; CTD; 1 papers
- GNAS (GNAS complex locus): score 0.31; CTD; 1 papers
- NOS2 (nitric oxide synthase 2): score 0.31; CTD; 1 papers
- PTPN3 (protein tyrosine phosphatase non-receptor type 3): score 0.31; ORPHANET; 1 papers
- SLC5A5 (solute carrier family 5 member 5): score 0.31; CTD; 1 papers
- ARID1A (AT-rich interaction domain 1A): score 0.31; CTD; 1 papers
- PBRM1 (polybromo 1): score 0.31; CTD; 1 papers
- PEG3 (paternally expressed 3): score 0.30; CTD; 1 papers
- PRKACA (protein kinase cAMP-activated catalytic subunit alpha): score 0.30; CTD; 1 papers
- ROBO2 (roundabout guidance receptor 2): score 0.30; CTD; 1 papers
- KMT2C (lysine methyltransferase 2C): score 0.30; CTD; 1 papers
